Organism: Mus musculus
Source: UniBind robust binding sites (part 8 of 8)
Method: ChIP-seq peaks with a well-placed motif match, within 1000 bases of a transcription start site; from most of the collection's experiments

Genes with a site, most supported first, continued:
Gm16323, Ier5l, Mir3089, Prrx2, Ptges, ENSMUSG00000084143, Tor1b, Gm22516, Prdm12, ENSMUSG00000085224, Lamc3, 6330409D20Rik, ENSMUSG00000085397, Rpl12, Ralgps1, ENSMUSG00000085742, Lmx1b, Mvb12b, Hc, ENSMUSG00000081841, Gm35202, Gm13446, ENSMUSG00000106994, Gm17893, Dennd1a,
Gm27197, Lrp1b, ENSMUSG00000100135, Gm13478, Orc4, Mbd5, ENSMUSG00000083449, Gm13491, Cacnb4, Gm13531, ENSMUSG00000053472, Gm13546, Gm13565, Gcg, Ifih1, Gca, Grb14, Cobll1, ENSMUSG00000086881, Gm13593, Scn3a, Csrnp3, Gm13617, Ttc21b, ENSMUSG00000027022,
Mir7224, B3galt1, Gm37159, Mettl5, ENSMUSG00000085735, Myo3b, Gm13631, Cybrd1, Rapgef4, ENSMUSG00000086231, Rps13-ps8, Ola1, Gm13708, Hoxd10, Gm14396, ENSMUSG00000052371, ENSMUSG00000100303, ENSMUSG00000082152, ENSMUSG00000089015, Ift70b, Ift70a2, Rbm45, Prkra, Plekha3, Ttn,
Gm13726, ENSMUSG00000083691, Pde1a, Frzb, Gm28675, Fam171b, Tfpi, Gm52948, Med19, Tmx2, Gm28635, ENSMUSG00000077382, ENSMUSG00000081041, Or5d3, Or4a81, Or4c10b, Ddb2, Ckap5, Creb3l1, Mir1955, ENSMUSG00000081730, Mapk8ip1, D930015M05Rik, ENSMUSG00000085976, 4631405J19Rik,
Prdm11, Trp53i11, Tspan18, Gm10804, Alx4, ENSMUSG00000093033, ENSMUSG00000082328, Abtb2, ENSMUSG00000083495, Gm13876, ENSMUSG00000078091, Platr14, ENSMUSG00000105450, Gm22813, Gm13914, Mettl15, Ano3, Or4g17, Katnbl1, Scg5, Actc1, Gm13973, Cdin1, Gm13977, Mir1951,
ENSMUSG00000103562, Rasgrp1, 4930412B13Rik, Gm36979, Bub1b, Phgr1, Ccdc32, Spint1, Rhov, Ndufaf1, Rtf1, Itpka, Ltk, Tmem87a, Ganc, Capn3, Snord3b-ps2, Gm14978, Gm22953, Mfap1b, ENSMUSG00000081967, Duoxa2, Duox2, Dut, Fbn1,
ENSMUSG00000053615, Blvra, Stard7, ENSMUSG00000103957, Gm52974, Gm14011, Fbln7, Gm14027, Vinac1, AI847159, Gm14039, Il1bos, Pdyn, Tgm3, Gm24665, Snrpb, Cpxm1, ENSMUSG00000077004, Itpa, Atrn, ENSMUSG00000085566, Smox, Adra1d, ENSMUSG00000086831, Gm14282,
Erv3, 4921508D12Rik, Gm22245, Bmp2, Mir3090, ENSMUSG00000083879, Otor, Banf2, Gm11687, Ovol2, ENSMUSG00000084837, Slc24a3, Gm14092, Gm14116, Foxa2, Gm25866, 3300002I08Rik, Gm23598, Nanp, Psmf1, Slc52a3, Defb28, Defb25, Mcts2, Xkr7,
Kif3b, ENSMUSG00000079001, Commd7, Cdk5rap1, Necab3, Gm14214, a, 2310005A03Rik, Pigu, Mir695, Gm20637, ENSMUSG00000085317, Trpc4ap, Edem2, Gm17581, Fer1l4, Nfs1, Romo1, Scand1, Gm14225, Aar2, Tgif2, 5730471H19Rik, Nnat, Gm20412,
Mir7685, Lbp, Gm23925, Gm14202, Arhgap40, 4933416E03Rik, Gm14223, Gm826, Gdap1l1, ENSMUSG00000084446, Rbpjl, Matn4, Sdc4, Dbndd2, Spint4, ENSMUSG00000088226, Ube2c, ENSMUSG00000086453, Ncoa5, 1700025C18Rik, Cdh22, Zfp334, Trp53rka, Gm17096, Kcnb1,
ENSMUSG00000083661, Atp9a, Gm25214, Gm14249, Gm14618, Gm14305, ENSMUSG00000078872, Gm14410, Taf4, 4921531C22Rik, ENSMUSG00000074507, Birc7, ENSMUSG00000070461, Zgpat, Arfrp1, Slc2a4rg-ps, Samd10, Lkaaear1, ENSMUSG00000082786, Zfhx4, 2700069I18Rik, Zfp704, ENSMUSG00000102834, Fabp12, Zfand1,
Chmp4c, Sirpd, Sirpb1a, Sirpb1c, Gm6321, ENSMUSG00000048106, Hps3, Hltf, ENSMUSG00000088115, Gm43344, Gm38362, ENSMUSG00000065361, ENSMUSG00000102505, Actrt3, ENSMUSG00000102369, Dnajc19, Mir1897, 1700017M07Rik, Gm7733, Gm43255, Cetn4, Gm43439, Fgf2, Rpl31-ps15, ENSMUSG00000106441,
Gm26404, Gm20755, Gm43821, ENSMUSG00000076385, ENSMUSG00000105360, 6430590A07Rik, 2400006E01Rik, ENSMUSG00000102895, ENSMUSG00000077420, Gm10728, Gm20402, Gm2447, Gm43472, Exosc8, Alg5, Rfxap, Gm42608, ENSMUSG00000083538, Gm26671, Ankub1, Serp1, Eif2a, ENSMUSG00000106553, Gm25572, Med12l,
Gm43570, Igsf10, Gm38186, Gm38288, Aadac, B430305J03Rik, Mme, Gm34240, A330015K06Rik, ENSMUSG00000102914, Ptx3, Gm18717, Gm22073, ENSMUSG00000102677, Gm35584, Gm17641, Arl14, Sptssb, Platr10, Gm26984, Pdgfc, Mir7010, Gucy1a1, Gm43348, Tlr2,
Tmem131l, ENSMUSG00000074513, Gm42812, Fhip1a, Gm25188, Snord73a, Fcrl2, Arhgef11, ENSMUSG00000093230, Lrrc71, Gm19439, Naxe, Tmem79, ENSMUSG00000103304, Msto1, Ash1l, Dap3, Hcn3, Entrep3, ENSMUSG00000086718, Dpm3, Efna1, Efna3, Efna4, Crtc2,
S100a13, S100a1, S100a8, S100a9, Gm43235, Sprr2k, Crct1, Tchhl1, S100a10, C2cd4d, Gm43401, Tdrkh, ENSMUSG00000097515, Gm42463, Gm15264, Cgn, Sema6c, Cers2, ENSMUSG00000093424, Setdb1, Hmgb1-ps5, Gm20633, H3c13, Fcgr1, ENSMUSG00000094812,
Txnip, Lix1l, Itga10, Acp6, Hsd3b5, Vtcn1, Igsf3, Gm42538, Gm43135, Gm43134, Vangl1, ENSMUSG00000089916, Gm42679, Tspan2, Tspan2os, Ampd1, Gm43061, Syt6, Gm43260, ENSMUSG00000084653, Gm29572, Mov10, Kcnd3, Kcnd3os, Inka2,
Gm38253, AI504432, Slc16a4, ENSMUSG00000084640, Gm43233, ENSMUSG00000106426, ENSMUSG00000106359, Gm12502, Amigo1, Gm43099, Aknad1, Gm26544, Gpr88, Gm22361, Gm26358, Gm42892, Palmd, Gm9332, Plppr4, ENSMUSG00000093054, Gm43607, Abcd3, Gm43569, Gm43286, Synpo2,
Gm22713, Ndst3, Gm42823, Ndst4, Arsj, ENSMUSG00000105233, Gm43011, Gm43006, Gm43765, Gm16958, Gm42972, Gm43354, ENSMUSG00000105550, Gm43652, Enpep, Gm5982, Gm36520, Lef1os1, Sgms2, Gm43116, Gimd1, ENSMUSG00000106069, ENSMUSG00000104530, Slc9b2, Manba,
Bank1, ENSMUSG00000105545, ENSMUSG00000105427, 0610031O16Rik, Adh4, Gm32693, Bmpr1b, 4930519L02Rik, ENSMUSG00000105279, Gm42705, Gm43445, Selenof, Hs2st1, Rpl9-ps8, Clca3b, 2410004B18Rik, Gm25627, Lpar3, Dnase2b, Uox, Ttll7, ENSMUSG00000105797, Adgrl4, Ptgfr, Gm43618,
Gm2860, ENSMUSG00000084343, Gipc2, ENSMUSG00000097293, Gm43185, Nexn, Usp33, St6galnac5, ENSMUSG00000106024, ENSMUSG00000104908, Gm24494, Gm38139, Gm43527, ENSMUSG00000099186, 2210414B05Rik, Sdr16c5, Sdr16c6, Bpnt2, Fam110b, Tox, Gm37386, Gm11827, Fsbp, ENSMUSG00000086103, ENSMUSG00000082676,
Gm11823, Slc26a7, Gm11837, Necab1, Decr1, ENSMUSG00000084408, Gm11874, Mmp16, Cngb3, ENSMUSG00000089090, Ccnc, 1700025O08Rik, Klhl32, Fhl5, Gm11903, Ankrd6, Pm20d2, Cnr1, Gm25581, 1700009N14Rik, ENSMUSG00000090839, Rigi, Tmem215, ENSMUSG00000081309, Gm25637,
Gm26084, Myorg, Enho, Gm12406, Gm12405, Unc13b, Atp8b5, Ca9, Npr2, ENSMUSG00000092675, Hint2, Or13j1, Or13c7b, Reck, Pax5, Polr1e, Trmt10b, Foxe1, ENSMUSG00000087383, Nans, Anks6, ENSMUSG00000087500, Tgfbr1, Baat, Gm47786,
Or13c25, Slc44a1, Fktn, Gm12469, ENSMUSG00000084710, Zfp462, ENSMUSG00000084144, ENSMUSG00000084404, Gm12507, ENSMUSG00000082613, ENSMUSG00000089286, D630039A03Rik, ENSMUSG00000083834, Lpar1, Dnajc25, ENSMUSG00000092345, Ugcg, Susd1, Wdr31, Alad, Col27a1, Mir455, Frmd3, Nfib, Zdhhc21,
Cer1, Ccdc171, Plin2, Acer2, Gm12600, Mllt3, Gm12631, Ifna-ps1, Ifna13, Gm13271, Gm49884, Gm13286, ENSMUSG00000086074, ENSMUSG00000094498, Gm13283, Ifna4, Gm49890, Mtap, Gm12608, ENSMUSG00000098669, Elavl2, Patj, ENSMUSG00000094456, Kank4, Dock7,
Gm12681, Foxd3, ENSMUSG00000081553, Gm24468, C130073F10Rik, Gm12709, Dab1, Gm17662, Plpp3, ENSMUSG00000083780, ENSMUSG00000082768, Usp24, Bsnd, Dhcr24, Ssbp3, 4933424M12Rik, Cpt2, Zyg11a, ENSMUSG00000083957, Gpx7, Rab3b, Calr4, ENSMUSG00000082771, Elavl4, Pdzk1ip1,
Mob3c, Dmbx1, Tesk2, ENSMUSG00000098491, Gm22335, 9530034E10Rik, Tmem125, Ebna1bp2, Cfap57, Or10ak7, ENSMUSG00000086683, Gm12868, Svbp, Ccdc30, Guca2a, Gm8439, Cited4, Rims3, Zmpste24, Mycl, Bmp8b, Hpcal4, Nt5c1a, Gm12900, Rhbdl2,
1700021L23Rik, ENSMUSG00000084757, Fhl3, Gm12915, Meaf6, Gm12932, Gm12946, Tfap2e, Gm12939, Zmym1, Dlgap3, Ak2, Rnf19b, Tmem54, Hdac1, Tmem39b, Spocd1, 1700003M07Rik, Tinagl1, Nkain1, ENSMUSG00000093793, ENSMUSG00000084869, Oprd1, Phactr4, Med18,
Gm12999, Dnajc8, ENSMUSG00000089298, Mir7017, Sytl1, Sfn, Ubxn11, Zpld2, Runx3, Stpg1, Grhl3, Ifnlr1, Myom3, Srsf10, Cnr2, ENSMUSG00000088614, Asap3, ENSMUSG00000066178, ENSMUSG00000080806, Gm13002, Rap1gap, Ece1, ENSMUSG00000085823, Camk2n1, Nbl1,
ENSMUSG00000092909, Gm52956, Mrto4, Emc1, ENSMUSG00000086960, Atp13a2, Mfap2, Spata21, ENSMUSG00000097620, Agmat, Gm13062, ENSMUSG00000081792, Zfp989, 2510039O18Rik, Nppb, Gm13209, Masp2, Dffa, Cenps, Tmem201, ENSMUSG00000064798, ENSMUSG00000106221, Mir34a, Gm37795, Gm53001,
Ca6, ENSMUSG00000085097, Gm13174, Gm13115, Gm13133, Gm20421, Ski, Prkcz, Mmp23, Mrpl20, Mxra8, Mxra8os, Gm25982, Gm37090, Ttll10, Mir429, Steap2, Gm43219, Steap4, ENSMUSG00000105068, Abcb4, Crot, ENSMUSG00000099209, Gm37153, Gm24666,
Gm15733, Gm6586, Speer1c, Gm17091, ENSMUSG00000096846, Speer1f, Gm6465, Speer1m, Sema3d, Sema3a, Gm42676, ENSMUSG00000089244, Gm42446, Gm42451, Cdhr17, Gm31752, Magi2, ENSMUSG00000105029, Gm43058, Gm55895, ENSMUSG00000118576, Gm55902, Kcnh2, Atg9b, 1700022A21Rik,
Prkag2os2, ENSMUSG00000077832, ENSMUSG00000092344, Gm22656, Gm4961, Cib4, Dpysl5, Cad, Krtcap3, Fndc4, Gpn1, Gm43811, Gm43313, Yes1, ENSMUSG00000107277, Depdc5, Gm43851, Gm15513, Gm26931, Msantd1, Hgfac, 4930478P22Rik, Mir7689, Sorcs2, Gm24878,
Man2b2, Crmp1, ENSMUSG00000107307, Stk32b, Stx18, Gm22249, Fgfbp1, Gm36017, Ldb2, Gm43175, Sod3, Zcchc4, Gm10441, Gm42482, Gm42478, Pgcka1, Gm25608, Gm43627, Pds5a, Gm43769, 9130230L23Rik, Gm43775, 1700126H18Rik, Gm43792, Gm43279,
ENSMUSG00000097840, Shisa3, ENSMUSG00000106947, Kctd8, ENSMUSG00000093129, Gm10135, Ociad2, Spata18, C78283, Gm43415, Gm42599, ENSMUSG00000106900, Gm19583, Pdgfra, Gm42802, ENSMUSG00000106704, Gm18345, Kit, Nmu, Cracd, 1700112J05Rik, Spink2, Mir5098, 1700031L13Rik, ENSMUSG00000104537,
Epha5, Tmprss11g, Ugt2b37, Fdcsp, Grsf1, Mkrn1-ps1, Npffr2, ENSMUSG00000106863, Gm43086, ENSMUSG00000094938, ENSMUSG00000096726, Sdad1, Cxcl9, Gm42602, Gm42601, ENSMUSG00000105801, Gm35172, Vamp9, ENSMUSG00000089062, ENSMUSG00000089491, Tmem150cos, ENSMUSG00000098355, Gm15777, ENSMUSG00000105097, 9430085M18Rik,
Gm25721, Scpppq1, Sparcl1, Gm43855, Gm43817, Gm42915, Olfr719-ps, Hfm1, Glmn, Rpap2, Gfi1, ENSMUSG00000090030, Snord21, Gm22270, Rnf212, Gm15446, Chfr, Golga3, ENSMUSG00000086247, Pxmp2, ENSMUSG00000096238, Ttc28, Gm16019, E130006D01Rik, Gm26953,
Gm43353, Mir7229, 1700069L16Rik, Gm43335, Mir7027, Trpv4, Git2, Ankrd13a, 4930515G01Rik, Mir6240, Oasl2, Sppl3, Gm10401, Dynll1, ENSMUSG00000086368, Gm13832, 4930401G09Rik, Rab35, 1110006O24Rik, ENSMUSG00000086945, Srrm4, Gm43637, Vsig10, ENSMUSG00000072688, Gm15727,
Ksr2, Fbxo21, ENSMUSG00000088085, Tesc, Gm42545, Gm9754, 4930413E15Rik, Gm10390, Cfap73, Hectd4, Ppp1cc, Gm15842, Gm15846, Gm22965, Gm10064, ENSMUSG00000080836, Gm38102, ENSMUSG00000087336, ENSMUSG00000104830, Gm43813, Gm24840, Gm37939, Arl6ip4, Slc15a4, Gm43474,
Stx2, Mmp17, Zfp11, Septin14, Chchd2l2, Tpst1, Gm43483, Gm42992, Gm42626, ENSMUSG00000106800, Gm43481, Eif4h, Eln, ENSMUSG00000107318, ENSMUSG00000106913, Dtx2, Gm15701, Mir7035, Trim56, Gm42456, Ephb4, ENSMUSG00000106237, Tfr2, Agfg2, Fam20c,
Gm42423, Gm43704, Gm16122, Mrm2, Nudt1, Gm42805, Grifin, Ttyh3, Iqce, ENSMUSG00000082308, ENSMUSG00000097559, Spdye4a, 4930448H16Rik, Ints15, Gm42501, Grid2ip, Ccz1, ENSMUSG00000093856, Gm4871, Gm43562, Gm9710, Gm43625, Usp12, ENSMUSG00000104845, Rasl11a,
Mir7k, ENSMUSG00000057157, Flt1, Mtus2, Gm15721, 4930505K14Rik, 8430423G03Rik, Gm15408, Gm43332, Alox5ap, ENSMUSG00000107317, Gm43150, ENSMUSG00000107164, Gm43452, Gm24630, Gm42642, Gm37883, Ppp1r9a, ENSMUSG00000098846, ENSMUSG00000098963, Tac1, Gm8428, A430035B10Rik, Foxp2, Gm44039,
Gm43844, Tspan12, Gm30270, ENSMUSG00000096721, Fezf1, Lmod2, Lrrc4, Garin1a, Spmip1, Smo, Strip2, Rncr4, ENSMUSG00000087846, Cpa5, Mest, ENSMUSG00000098260, Klf14, Gm43800, Podxl, Gm6117, Gm43154, Chchd3, ENSMUSG00000081196, ENSMUSG00000081991, Akr1b10,
Gm13857, Gm13860, Gm14547, Stra8, Slc13a4, 1700065J11Rik, Ptn, Tmem213, Atp6v0a4, Gm42962, Clec5a, ENSMUSG00000102622, Trbv13-1, Trbv13-3, Trbv19, ENSMUSG00000104254, Gm38018, Trbj2-1, Trbd2, Trbj2-2, Trbj2-3, Ephb6, Fam131b, 2010310C07Rik, Tas2r135,
Gm44470, Or10ac1, Arhgef5, Gm44731, Zfp282, Zfp783, Zfp956, Zfp777, ENSMUSG00000092928, Zfp746, Krabd3, AI854703, Gimap9, Gimap4, Gimap6, Gimap1, Gm28053, ENSMUSG00000044867, Gimap5, Tmem176a, Tmem176b, Gm44764, Igf2bp3, Gsdme, Gm8039,
ENSMUSG00000118645, ENSMUSG00000107488, Gm44402, Gm29430, Hoxa6, Hoxa10, ENSMUSG00000102373, Gm44434, Gm24355, ENSMUSG00000089209, Jazf1, Tril, ENSMUSG00000087670, Lsm5, ENSMUSG00000108260, Pyurf, Gm44114, Vmn1r-ps21, Gm43905, Gprin3, Ccser1, ENSMUSG00000097924, Prdm5, ENSMUSG00000085689, Vmn1r39,
Gm25260, Gm44052, Tacstd2, ENSMUSG00000104819, Igkv1-135, Gm22425, Igkv9-129, Igkv14-126, Igkv11-114, ENSMUSG00000076530, ENSMUSG00000106187, Igkv15-101, Igkv19-93, Igkv1-88, Igkv4-75, Igkv4-73, Gm43586, ENSMUSG00000096560, Gm1070, Gm44130, Reep1, Snord94, Gm45051, Gm20536, Gm15402,
Tcf7l1, ENSMUSG00000107546, ENSMUSG00000107440, Gcfc2, Gm15864, Gm44145, Hk2, ENSMUSG00000109556, Tlx2, Pcgf1, Lbx2, Mob1a, ENSMUSG00000108780, Actg2, Gm25054, Gm15475, Gm44127, Gm10445, Mir705, Smyd5, Gm43588, Nat8f4, Gm7542, Tia1, A430078I02Rik,
ENSMUSG00000101655, Gm28719, Gm44386, Asprv1, Gmcl1, Gm44036, Gkn3, ENSMUSG00000084582, Sec61a1, Gm44430, ENSMUSG00000060416, Vmn1r41, Vmn1r44, Uroc1, Cfap100, Klf15, Gm44117, ENSMUSG00000108784, 4930590J08Rik, Mrps25, Gm17797, Adamts9, Gm43923, Nup50l, Gm26748,
Gm43067, Gxylt2, Ppp4r2, ENSMUSG00000097834, Gm43947, Gm43946, Gm44169, Gm44422, Setmar, ENSMUSG00000098674, Gm44101, Thumpd3, Gm43868, Cpne9, Camk1, Jagn1, Il17re, Vhl, ENSMUSG00000097671, Sec13, Rpl32, Snora7a, Gm44206, Gm23527, Mir7043,
Gm22882, Zfp637, Fxyd4, Wnk1, Gm44124, Cecr2, Gm4651, Usp18, Gm44148, A2ml1-ps, Gm10420, Foxj2, Gm26826, Clec4a3, Clec4a2, Gm44147, ENSMUSG00000107552, P3h3, Cd27, Ltbr, Cd9, ENSMUSG00000101162, Fgf23, ENSMUSG00000106755, Gm38404,
Gm42739, Gm44190, Gm44371, Pzp2, Klrb1a, Gm44420, Klrb1b, Gm44511, Clec2i, Gm44223, Gm15987, ENSMUSG00000098359, Clec2f, Gm26160, Gm44251, Gm6590, Gm44525, Gm45063, ENSMUSG00000108263, 4933406J09Rik, Crebl2, Ddx47, Gprc5d, Fam234b, ENSMUSG00000088409,
Rerg, Dera, ENSMUSG00000107679, Pde3a, Slco1a6, Recql, Golt1b, Spx, Gys2, Gm26666, Gm15687, Gm43910, Bhlhe41, ENSMUSG00000108161, Tm7sf3, Ergic2, 4732416N19Rik, Gm44021, Prkcg, Gm9567, Ttyh1, ENSMUSG00000083309, Il11, Ccdc106, Gm15510,
ENSMUSG00000109080, Zfp582, Zfp773, ENSMUSG00000098900, ENSMUSG00000110105, Zfp606, ENSMUSG00000109724, ENSMUSG00000110320, Gm26325, Zbtb45, Vmn1r89, Ehd2, Gm45508, Gm45510, Gm5586, Ap2s1, Gng8, Gm25815, Hif3a, Gm45150, Sympk, Foxa3, Gipr, Ppm1n, ENSMUSG00000097266,
Exoc3l2, Gm45167, Apoc4, Apoc2l, Lncob1, Bcam, Gm26600, Ceacam16, Zfp112, Zfp111, Lypd3, Gm5893, Dmrtc2, Lypd4, Cxcl17, ENSMUSG00000108553, Dmac2, B3gnt8, Gm29763, Cyp2s1, Gm46015, ENSMUSG00000108592, Ttc9b, Zfp60, Zfp607a,
Eid2, Eid2b, Gm44710, Gm6518, Fbxo17, Capn12, Gm44699, Gm26604, Rasgrp4, Fam98c, ENSMUSG00000099098, Spint2, Dpf1, Gm44632, Clip3, Nphs1os, Arhgap33os, Kmt2b, Mir3569, ENSMUSG00000097750, Mir7050, Fxyd1, Gm12774, ENSMUSG00000086184, Gm12766,
Chst8, Lrp3, Gm38340, ENSMUSG00000108334, Gm22203, Zfp939, ENSMUSG00000046372, Gm44540, Nkg7, Cldnd2, Siglecl1, Klk4, Spib, Kcnc3, ENSMUSG00000109491, Mir150, ENSMUSG00000110279, Gm45713, Flt3l, Mir7055, Kash5, Hrc, Dhdh, ENSMUSG00000109632, Lmtk3,
Gm45674, Gm45487, ENSMUSG00000110060, Kcnc1, Tph1, Mir7056, Ptpn5, Mrgprx2, Nav2, Gm44913, Slc6a5, Slc17a6, Svip, Luzp2, Ube3a, Mir344b, ENSMUSG00000094304, Otud7a, 4930554H23Rik, Gm44722, Mir211, Gm44765, ENSMUSG00000093212, Pcsk6, Gm20684,
Gm23042, Cers3, Adamts17, ENSMUSG00000109453, B130024G19Rik, ENSMUSG00000109021, Gm44808, Gm45715, Gm5335, Gm44645, Gm44553, Gm44552, Gm45004, Gm30459, Gm44694, Acan, Gm26633, Gm37608, Gm26646, Gm44951, Gm21057, Gm45203, ENSMUSG00000108757, Vps33b, Man2a2,
Crtc3, Nmb, Gm44967, Rps17, ENSMUSG00000109401, Ap3b2, Hdgfl3, Gm45838, Abhd17c, ENSMUSG00000097016, Arnt2, Ctxnd1, Gm25345, Fzd4, AI314278, Gm45223, Ccdc83, Sytl2, 4930567K12Rik, Gm45200, Lrrc32, ENSMUSG00000109149, Gm44934, Map6, Gm45591,
ENSMUSG00000097974, Chrdl2, P4ha3, Mir3102, ENSMUSG00000083121, Gm47324, ENSMUSG00000110239, Art2a, Art2b, Inppl1, Folr1, Chrna10, Or51ah3, Or52a5, Or51a10, Or52n20, Or52e15, Or52w1, Dnhd1, Dchs1, Gvin4, Or2ag2b, ENSMUSG00000109861, Or10a5, Ppfibp2,
Cyb5r2, Or5p50, Or10a48, Lmo1, Stk33, 1700095J03Rik, Dennd2b, Snora23, Swap70, Gm21123, Usp47, ENSMUSG00000085049, Gm18780, Rras2, Calca, Calcb, Insc, A730082K24Rik, Sox6, ENSMUSG00000108359, ENSMUSG00000108303, Gprc5b, Acsm3, Rexo5, Eri2,
E130201H02Rik, Mosmo, ENSMUSG00000097343, Gm15774, ENSMUSG00000109036, Gm44740, Gga2, Ndufab1, Plk1, ENSMUSG00000086942, Gm44985, Prkcb, Gm45191, Gm45847, Gm45846, Aqp8, Mir7058, Nfatc2ip, Gm45141, Rabep2, Coro1a, Gm44855, Fimp1, Pagr1a, Pagr1b,
Prrt2, ENSMUSG00000088660, ENSMUSG00000106521, Zfp553, Zfp689, B130055M24Rik, Gm45110, Gm44760, Prss53, Gm21974, Vkorc1, Cox6a2, Rusf1, Gm43580, ENSMUSG00000108504, Pstk, Gm18600, Hmx3, Hmx2, ENSMUSG00000108858, ENSMUSG00000110282, Uros, Bccip, ENSMUSG00000109635, 1700120G07Rik,
Gm45339, Clrn3, Mir1962, Gm18258, ENSMUSG00000110115, Caly, Paox, Or13a27, ENSMUSG00000110092, Scgb1c1, C330022C24Rik, Sirt3, Psmd13, Ifitm1, B4galnt4, Sigirr, Hras, Lrrc56, Eps8l2, Pidd1, Snora52, Pnpla2, Cracr2b, ENSMUSG00000109936, Tspan32,
Tspan32os, Gm28821, ENSMUSG00000098859, ENSMUSG00000099151, Slc67a1, Osbpl5, Ano1, Gm44930, ENSMUSG00000103394, Gm44929, Fgf15, Camsap3, Lrrc8e, Ctxn1, Efnb2, ENSMUSG00000095279, ENSMUSG00000109432, 3930402G23Rik, Col4a1, Col4a2, Gm18991, ENSMUSG00000109995, Gm45680, ENSMUSG00000047935, ENSMUSG00000109582,
Cdc16, Champ1, Fbxo25, Tdrp, Gm5907, Erich1, ENSMUSG00000074461, ENSMUSG00000106670, Gm37844, Angpt2, Gm15366, Spag11a, Gm6483, Defb2, Kat6a, ENSMUSG00000106605, Mir486, Mir3107, Sfrp1, Gm30692, Gm26714, Ido2, Gm45745, Mir8108, 5430421F17Rik,
Fgfr1, Ddhd2, Gm17484, Fnta, Rnf170, Hook3, Gm45692, ENSMUSG00000110417, Gm31784, ENSMUSG00000110222, Gm45817, ENSMUSG00000109869, ENSMUSG00000109773, ENSMUSG00000110116, ENSMUSG00000110321, Dlc1, Zdhhc2, ENSMUSG00000085672, ENSMUSG00000077755, Gm37972, ENSMUSG00000084954, Gm25309, ENSMUSG00000088629, Gm45481, Gm45537,
Ing2, Gm45824, Cldn24, Dctd, Spcs3, Asb5, Spata4, ENSMUSG00000089708, Hpgd, Gm45540, Scrg1, Sh3rf1, 1700001D01Rik, Nat3, ENSMUSG00000087266, Sh2d4a, 1700125H03Rik, ENSMUSG00000110514, Gm10033, Borcs8, Rfxank, ENSMUSG00000079033, Crtc1, Fkbp8, Gdf15,
Pgpep1, Gm3336, Mir7240, Il12rb1, Kcnn1, ENSMUSG00000020887, Tmem221, Zfp882, ENSMUSG00000088460, Med26, Gm45286, Hhip, Gm27048, ENSMUSG00000110478, ENSMUSG00000110580, Palm3, Podnl1, Gm37352, Gm50464, Gadd45gip1, Syce2, Gcdh, Mast1, Gm23904, Siah1a,
ENSMUSG00000074178, ENSMUSG00000098434, Brd7, ENSMUSG00000094790, Gm45363, Gm45290, ENSMUSG00000090778, ENSMUSG00000110304, Gapdh-ps16, Ces1e, Gnao1, Gm30606, Mt4, Mt3, Gm45804, Slc12a3, Pllp, Ccdc102a, Gm31224, Usb1, Zfp319, 4933406B17Rik, Bean1, Gm45887, Cklf,
Cmtm2b, ENSMUSG00000078953, Cmtm4, Ces2c, ENSMUSG00000089748, ENSMUSG00000099465, ENSMUSG00000064494, Exoc3l, Plekhg4, ENSMUSG00000110608, Ripor1, ENSMUSG00000080021, Carmil2, Gfod2, Nrn1l, Psmb10, Mir7074, Esrp2, 1810019D21Rik, Zfp90, ENSMUSG00000060019, Tango6, Rpl10-ps2, Cyb5b, Phlpp2,
Gm17344, Marveld3, Chst4, Hydin, ENSMUSG00000097409, Mtss2, Fcsk, Clec18a, Mir7076, Bcar1, Cfdp1, Chst5, Tmem231, Gm10280, Gm45789, Clec3a, ENSMUSG00000110592, Dynlrb2, Atmin, Mir7077, ENSMUSG00000110459, Hsbp1, Necab2, Taf1c, Meak7,
Zdhhc7, A130014A01Rik, Gm26971, ENSMUSG00000097097, ENSMUSG00000097783, ENSMUSG00000064642, ENSMUSG00000110631, ENSMUSG00000098109, Zc3h18, Cbfa2t3, A530010L16Rik, ENSMUSG00000095762, Cdh15, Spata2l, Vps9d1, Zfp276, Fanca, Spire2, Mc1r, ENSMUSG00000095723, Galnt2, Trim67, ENSMUSG00000090118, Exoc8, Egln1,
Gm45874, ENSMUSG00000080516, Map10, Pcnx2, Coa6, Mir21c, Gm17535, Alkbh8, ENSMUSG00000094086, Casp12, Gm47002, Izumo1r, Panx1, Med17, Gm48142, ENSMUSG00000111508, Gm24067, Gm50491, Eif3g, ENSMUSG00000110915, Smarca4, Plppr2, Zfp653, Gm16845, Gm49318,
Ecsit, Elof1, Gm18228, Dpy19l1, Gm47772, ENSMUSG00000085449, Snx19, ENSMUSG00000111109, ENSMUSG00000111673, Nfrkb, Gm18226, ENSMUSG00000111166, Gm47481, Kcnj1, Gm3331, 4930581F22Rik, ENSMUSG00000103259, Cdon, Gm48717, Gm10177, Esam, AW551984, ENSMUSG00000111573, ENSMUSG00000111305, Gm47229,
Or10d5, Gm48277, Clmp, Gm48294, Gm16096, Jhy, Crtam, ENSMUSG00000110747, ENSMUSG00000111462, Gm48742, Gm48814, ENSMUSG00000111511, Sc5d, A030010E16Rik, C1qtnf5, ENSMUSG00000060380, Gm47205, Gm3953, Gm48719, Cd3e, Gm48720, Scn4b, Gm20612, ENSMUSG00000110997, Tagln,
A830035O19Rik, Gm31816, Gm47160, Zbtb16, Ncam1, ENSMUSG00000110916, Pou2af2, Arhgap20os, 4933407I05Rik, Zc3h12c, Gm48292, Dmxl2, ENSMUSG00000110867, Dnaja4, Mir5710, Hykk, Tmem266, Gm47178, Lingo1, Man2c1, Man2c1os, Trcg1, Mpi, Gm17231, ENSMUSG00000097604,
Cyp11a1, Ccdc33, Nptn, ENSMUSG00000093473, Gm33053, Bbs4, Tmem202, Gramd2a, Uaca, I730028E13Rik, ENSMUSG00000111033, Gm34424, Rplp1, Paqr5, Gm47262, Gm47274, Gm6257, Uchl4, Hacd3, ENSMUSG00000111712, Pif1, Csnk1g1, Snx22, Dapk2, Herc1,
BC050972, Mir190a, Tln2, Mir7242, Gcnt3, Gm24615, Myzap, Gm37879, ENSMUSG00000104432, ENSMUSG00000098412, Gm25163, Mns1, Gm36948, Tex9, ENSMUSG00000099310, Nedd4, Gm37955, Rab27a, Lysmd2, Gm37871, Hmgcll1, Gm26903, ENSMUSG00000098888, Mlip, Lrrc1,
ENSMUSG00000099094, Gm21013, Cilk1, ENSMUSG00000110919, ENSMUSG00000087052, Gm46138, Gm10635, Senp6, Gm20648, Gm17477, Htr1b, LOC118567674, Gm39384, Gm48830, Gm36927, Dop1a, Gm38230, Prss35, Gm28231, Adamts7, Gm28703, Plod2, B430319G15Rik, Gm28054, Chst2,
Gm19193, Pcolce2, Gm16127, Pls1, ENSMUSG00000056418, Gm8520, Pxylp1, ENSMUSG00000101209, ENSMUSG00000084911, ENSMUSG00000101452, Rbp1, Gm37637, Gm1123, Pik3cb, 4930422M22Rik, ENSMUSG00000103452, Esyt3, Gm37553, ENSMUSG00000100807, Gm47416, Slco2a1, Gm29600, ENSMUSG00000085168, Tmem108, Gm37200,
Ackr4, Gm47000, Gm37563, Col6a5, Mir135a-1, ENSMUSG00000086296, Iqcf4, ENSMUSG00000088317, Dock3, ENSMUSG00000092963, Tmem115, ENSMUSG00000102324, Gnat1, Sema3f, Gm23856, Traip, Nicn1, Usp4, Lamb2, Mir425, Gm37714, ENSMUSG00000103785, Celsr3, Col7a1, Plxnb1,
Nme6, ENSMUSG00000070282, Gm4644, Cspg5, Kif9, Klhl18, Nradd, Prss43, Ltf, Gm42527, Arpp21, 4930520O04Rik, Crtap, Gpd1l, Gm27002, Rbms3, Gm17396, Eomes, Acaa1b, Slc22a14, Acvr2b, Snora62, Gm38642, ENSMUSG00000111720, Cck,
Lyzl4os, Zbtb47, ENSMUSG00000097820, Klhl40, Gm47108, Gm47113, 1700048O20Rik, Gm49343, Gm47122, ENSMUSG00000111605, Gm47121, 9530059O14Rik, Gm47134, Gm47159, Slc6a20b, Ccr1l1, Gm14381, ENSMUSG00000084150, Prickle3, Gm14703, B630019K06Rik, Xk, ENSMUSG00000081898, Srpx, Gm14524,
Gpr34, Chst7, Slc9a7, Ndufb11, Rbm10, Elk1, Zfp300, Gm5124, Gm14523, Nkap, Zbtb33, Sh2d1a, Smarca1, ENSMUSG00000081180, Bcorl1, Rab33a, Rbmx2, ENSMUSG00000082660, Firre, Stk26, Mbnl3, ENSMUSG00000086704, Mir322, Mir351, Mir503,
Pabir2, Rtl8c, Rtl8a, Rtl8b, Fhl1, Gpr101, 1700111N16Rik, Tmem185a, Hmgb3, Zfp275, Zfp92, Gm26726, Plxnb3, Pdzd4, L1cam, Atp6ap1, Plxna3, Pwwp4c, Gm14695, ENSMUSG00000080822, ENSMUSG00000080254, Gm15378, Dxz4, Pls3, Tbl1x,
Prrg1, Tab3, Gm53011, Arhgef9, Gm14807, Gm9051, Efnb1, Eda, Med12, Nlgn3, Rps4x, Gm9050, Gm14860, Mir672, Uprt, Magee1, 5330434G04Rik, Cox7b, Taf9b, Gm14857, ENSMUSG00000082939, Gm14882, Lpar4, Gpr174, Itm2a,
Brwd3, 2810403D21Rik, Rps6ka6, Pabpc5, Nap1l3, Gm14985, ENSMUSG00000084875, Armcx4, B230119M05Rik, ENSMUSG00000102207, Mir7093, Nxf7, Tcp11x2, Bex1, Tceal7, ENSMUSG00000084645, Nxt2, Gm15031, Tmem164, Mir652, Ammecr1, Capn6, ENSMUSG00000105967, ENSMUSG00000082106, Amot,
ENSMUSG00000081187, Gm15131, Maged2, Gm15161, Prdx4, Gm15185, Map3k15, ENSMUSG00000087505, Rs1, Rai2, Arhgap6, G530011O06Rik, ENSMUSG00000086695, Uty

Transcription factor: Jun (Jun proto-oncogene, AP-1 transcription factor subunit)
